Disease: congenital disorder of glycosylation type IIbb
Species: Caenorhabditis elegans
Database: Alliance of Genome Resources disease annotations
Description: A congenital disorder of glycosylation type II that is characterized by global developmental delay, severely impaired intellectual development, microcephaly, epilepsy, facial dysmorphism, and variable neurologic findings and that has material basis in homozygous mutation in the COG3 gene on chromosome 13q14.
Identifier: DOID:0051047
Synonyms: CDG2BB; CDG IIbb; CDGIIBB
Parent terms: is a congenital disorder of glycosylation type II; is a autosomal recessive disease
Evidence codes: IEA electronic annotation

Associated genes (1):
- cogc-3 (Conserved oligomeric Golgi complex subunit 3;Conserved oligomeric Golgi complex subunit 3 C-terminal domain-containing protein): implicated via orthology, IEA based on COG3 (Hsa)
